# positive regulation of nuclear cell cycle DNA replication

Organism: Candida albicans SC5314
Source: Gene Ontology annotations
Aspect: biological process
Evidence codes: IBA biological aspect of ancestor

Any process that activates or increases the frequency, rate or extent of the DNA-dependent DNA replication that occurs in the nucleus of eukaryotic organisms as part of the cell cycle.

Genes annotated directly (1):
- DBF4 (protein serine/threonine kinase activating protein): involved in, IBA

Further genes annotated to more specific terms (6):
- CAALFM_C207530CA (serine/threonine protein kinase)
- CDC28 (cyclin-dependent serine/threonine-protein kinase)
- CDC6 (AAA family ATPase)
- CDC7 (serine/threonine protein kinase)
- MEC1 (protein kinase)
- TEL1 (DNA-binding protein kinase)

Identifier: GO:0010571
Synonyms: positive regulation of DNA replication involved in S phase; positive regulation of DNA replication involved in S-phase
Parent terms: is a regulation of nuclear cell cycle DNA replication; is a positive regulation of cell cycle process; is a positive regulation of DNA-templated DNA replication
Regulates: positively regulates nuclear DNA replication
Child terms with annotated genes: positive regulation of mitotic cell cycle DNA replication (2); positive regulation of initiation of premeiotic DNA replication (4)
